Organism: Arabidopsis thaliana
Source: Gene Ontology annotations
Aspect: biological process
Evidence codes: IEA electronic annotation

Genes annotated directly: involved in, IEA (4):
AAP1, PROT1, PROT2, ProT3

GO term: proline transmembrane transport
The directed movement of proline, pyrrolidine-2-carboxylic acid, across a membrane by means of some agent such as a transporter or pore.
Identifier: GO:0035524
Synonyms: proline membrane transport
Parent terms: is a amino acid transmembrane transport; is a nitrogen compound transport; is a carboxylic acid transmembrane transport
